# histone H4K16ac reader activity

Organism: Saccharomyces cerevisiae S288C
Source: Gene Ontology annotations
Aspect: molecular function
Evidence codes: IDA direct assay

A histone reader that recognizes a histone H4 acetylated at lysine 16.

Genes annotated directly (1):
- GCN5 (histone acetyltransferase GCN5): enables, IDA PMID:20126658

Identifier: GO:0140046
Parent terms: is a histone H4 reader activity
